# glucosamine 6-phosphate N-acetyltransferase activity

Organism: Arabidopsis thaliana
Source: Gene Ontology annotations
Aspect: molecular function
Evidence codes: IBA biological aspect of ancestor; IDA direct assay; IEA electronic annotation

Catalysis of the reaction: D-glucosamine 6-phosphate + acetyl-CoA = N-acetyl-D-glucosamine 6-phosphate + CoA + H+.

Genes annotated directly (1):
- GNA1 (glucose-6-phosphate acetyltransferase 1): enables, IDA PMID:22329777; IEA; IBA

Identifier: GO:0004343
Synonyms: glucosamine-phosphate N-acetyltransferase activity
Parent terms: is a N-acetyltransferase activity
